GO term: multivesicular body
Species: Schizosaccharomyces pombe
Database: Gene Ontology annotations
Description: A type of endosome in which regions of the limiting endosomal membrane invaginate to form internal vesicles; membrane proteins that enter the internal vesicles are sequestered from the cytoplasm.
Identifier: GO:0005771
Synonyms: multivesicular endosome; MVB; MVE
Parent terms: is a late endosome
Child terms with annotated genes: multivesicular body membrane (2)
Aspect: cellular component
Evidence codes: IBA biological aspect of ancestor; IDA direct assay; IEA electronic annotation

Genes annotated directly (3):
- nbr1 (protein Nbr1): is active in, IDA PMID:26365378 | located in, IEA
- lap2 (aminopeptidase Lap2): is active in, IDA PMID:26365378
- ape2 (aminopeptidase Ape2): is active in, IDA PMID:26365378

Genes annotated directly: is active in, IBA (7):
- did2 (ESCRT III complex subunit Did2)
- vta1 (Vts1 family protein)
- vps24 (ESCRT-III subunit protein VPS24)
- vps32 (ESCRT-III subunit protein Vps32)
- vps20 (ESCRT-III subunit protein VPS20)
- did4 (ESCRT-III subunit protein DID4)
- vps60 (sorting protein Vps60)

Further genes annotated to more specific terms (2):
- aut12 (autophagy associated protein Aut12)
- atg15 (autophagy-associated lipase Atg15)
